# positive regulation of meiotic cell cycle

Organism: Schizosaccharomyces pombe
Source: Gene Ontology annotations
Aspect: biological process
Evidence codes: IMP mutant phenotype

Any process that activates or increases the frequency, rate or extent of progression through the meiotic cell cycle.

Genes annotated directly (3):
- mei2 (RNA-binding protein Mei2): involved in, IMP PMID:22144909
- cdc2 (cyclin-dependent protein kinase Cdk1/Cdc2): involved in, IMP PMID:7498766
- mfr1 (ubiquitin ligase Mfr1): involved in, IMP PMID:11493649

Further genes annotated to more specific terms (10):
- mat1-Mi (M-specific transcription factor Mi)
- mei4 (DNA-binding forkhead transcription factor, meiotic Mei4)
- mek1 (meiosis-specific serine/threonine protein kinase)
- atf1 (Atf-CREB family transcription factor Atf1)
- cdc25 (protein tyrosine phosphatase Cdc25)
- ssp1 (calcium/calmodulin-dependent (CaMKK) protein kinase Ssp1)
- dma1 (mitotic spindle checkpoint ubiquitin ligase Dma1)
- mei3 (meiosis inducing protein Mei3;protein Mei3)
- nuc2 (anaphase-promoting complex TPR lobe subcomplex subunit Apc3)
- ssp2 (AMP-activated serine/threonine-protein kinase catalytic subunit Ssp2)

Identifier: GO:0051446
Synonyms: positive regulation of meiotic cell cycle progression; positive regulation of progression through meiotic cell cycle; up regulation of progression through meiotic cell cycle; up-regulation of progression through meiotic cell cycle; upregulation of progression through meiotic cell cycle
Parent terms: is a positive regulation of cell cycle; is a regulation of meiotic cell cycle; is a positive regulation of reproductive process
Regulates: positively regulates meiotic cell cycle
Child terms with annotated genes: positive regulation of sexual sporulation resulting in formation of a cellular spore (1); positive regulation of meiotic nuclear division (2); cell cycle switching, mitotic to meiotic cell cycle (5); positive regulation of cell cycle switching, mitotic to meiotic cell cycle (2); positive regulation of meiotic cell cycle phase transition (1)
